Gene list: Disseminated Leishmaniasis
Species: Homo sapiens
Database: Harmonizome dataset DisGeNET Gene-Disease Associations
Link: https://www.disgenet.org/browser/0/1/0/C0860236
Set type: disease
Association: gene-disease associations curated from genetic association studies
Measurement: genetic association by data aggregation from genome-wide association and other genetic association studies

Genes (8):
- CCL11 (C-C motif chemokine ligand 11)
- CCL2 (C-C motif chemokine ligand 2)
- CCL3 (C-C motif chemokine ligand 3)
- CEACAM8 (CEA cell adhesion molecule 8)
- CXCL10 (C-X-C motif chemokine ligand 10)
- CXCL9 (C-X-C motif chemokine ligand 9)
- IFNG (interferon gamma)
- IL10 (interleukin 10)
